Cercopithecus cephus: curated Gene Ontology annotations
Source: UniProt-GOA
Evidence codes: ISS sequence or structural similarity

C-C chemokine receptor activity (molecular function, GO:0016493)
- CCR5 (C-C chemokine receptor type 5): enables, ISS

external side of plasma membrane (cellular component, GO:0009897)
- CCR5: located in, ISS

plasma membrane (cellular component, GO:0005886)
- CCR5: located in, ISS
